Factor: SUMO2 (small ubiquitin like modifier 2) (part 1 of 7)
Species: Homo sapiens
Database: GTRD 20.06
Method: at least one ChIP-seq meta-cluster of the factor in the promoter, -1000 to +100 bp from the transcription start site

Bound genes (19772):
ENSG00000223635, ZMYM2, SHISA7, TINF2, MBD4, H2BC15, RPS2P3, DOP1A, NFKBIL1, PNISR, AC079766.1, PAGE2B, RGS16, RSF1, PDIK1L, AL096803.4, RCBTB2, TSPEAR-AS1, CSPP1, VSIG10, RAB23, AC092608.1, UBXN4, WWP1, LOC105371773,
TAAR1, SLC60A2-DT, ENSG00000258507, ENSG00000233491, PLP2, AC069185.1, ATG2A, VANGL2, KIFC2, MIR9-1, ENSG00000280440, FADS2, FBXL17, LACTB2-AS1, LINC01426, RNU6-169P, DECR1, SACK1A, TNFRSF13C, MHENCR, MS4A6E, PMS2P4, VPS33A, ZFPM2, MRPL27,
COBLL1, PALM, PXK, ASIC4, MFSD2B, PHF10, ENSG00000268784, ENSG00000257488, P3H1, CDON, MAD2L2, ZBED5-AS1, ENSG00000245526, ENSG00000256742, SLC10A7, MTERF2, MYL11, LGALSL, PHF14, PUDP, ZNF579, HMGN1P32, TRMT5, MMADHC, USP2-AS1,
AC012485.1, COA6, ENSG00000272921, MZT1, PSD4, ARMCX3, ZNF605, RSRP1, WASHC2C, PEX13, NCOA1, AC022706.1, WWOX, SMIM12, LINC00921, ENSG00000268061, ENSG00000272410, RHD, ENSG00000249679, INPP5B, ENSG00000278334, AL117379.1, SERTAD2, NDUFV2, TOGARAM1,
ATP2C1, NSMAF, ENSG00000184523, ACAT1, LINC02361, RTCB, RABGAP1, BOD1, HECTD2, TMEM80, ZDHHC23, TEAD3, ACVR1C, RALY, BPNT1, GEM, GGTA1, LOC105374114, LITAF, CCNK, LARP4B, SDC3, ENTREP3, FPR3, CCDC159,
DLGAP1, TBX21, AP003064.1, ZCWPW1, RCOR1, SPTSSB, HIST1H3C, IFT52, RNU1-142P, AC067750.1, RACK1P1, CLEC4C, AC007834.1, ABCG2, UBE2Q2P1, ENSG00000261459, ZNF624, AL031432.3, RBM39, AIDA, AC009560.1, AP1M2, ENSG00000229944, SRSF9, RNF5,
WDR54, LEMD3, RNA5SP293, AC084864.1, DNAJC19, TTC17, ENSG00000254583, AC006116.7, SRP54, PTGES3P4, AL022323.3, ENSG00000270084, POLE4, MKRN1, GPATCH4, NCAM1-AS2, CCDC82, ZBTB43, NUDT13, USP37, AC008115.1, MOGAT1, FLCN, MIR34B, FAM229A,
UXT, ZNF324, SLC25A23, UBE4B, ZNF878, ENSG00000279925, SNHG17, MVD, INVS, COPB2, CDC45, ENSG00000182057, MAFG-AS1, AC005537.1, VAC14, PYCR1, GPSM2, ARMC1, BCKDHA, STAP2, GRM4, ENSG00000203462, AC007491.1, RBM4, SLC24A4,
CCDC88B, GRIP1, AC105345.1, RNU4-1, CKLF, ENSG00000203441, CILP2, MIER3, UBXN10-AS1, ENSG00000204399, ENSG00000243721, ENSG00000272869, AKR1D1, MRPS17, ENSG00000253480, AC016716.2, THSD4, HRH3, SCN9A, ENSG00000249494, AL133304.1, CPEB4, ZC3HAV1, BMAL1, ENSG00000275198,
NPTXR, SRRM2, TCF7L1, GDPGP1, CLCN5, BAALC, LUZP1, ANKHD1, CRNKL1, RPL3P2, AC015819.2, ERG28, IRF2BP2, ENSG00000264589, ENSG00000258048, ELAPOR1, SCPEP1, GLB1L3, MTND1P34, PLLP, ZC3H11A, SLC27A6, PLA2G4E-AS1, ZNF559-ZNF177, RNA5SP493,
ENSG00000230866, QTRT1, NRBP2, CCDC150, ENSG00000168852, PCLAF, EDRF1-AS1, MIR193A, SMIM10L2B, C21orf91, PRRG2, ENSG00000231441, RERE, TNRC6B, TMPRSS6, SEPTIN10, MED4, DAB2, ENSG00000259066, ATP6V0A2, FAM234B, AC092336.1, MLEC, ENSG00000260338, AQP3,
EGILA, CSTF3, TLN1, RPL21P116, DDX4, DAB2IP, CALHM4, MRPS18A, AC135388.1, CDH13-AS2, GPR3, RNF113A, RSAD1, RHOF, ACTR6, ANKRD23, THAP8, ZNF24, MAP6, HOXA1, EMB, LINC00536, KLK12, ENSG00000226133, ENSG00000270705,
ENSG00000248409, EI24, PAX2, U2SURP, ORC3, GPR152, ADARB2, ITPRIPL2, RNU6-466P, CTBP2P7, LSM11, G6PD, INSL5, TYW1, HNRNPMP2, TMC7, LINC00885, MCCC1, MIR6715B, AP000347.2, GUSB, AF067845.5, MIR1249, COQ5, FBXW2,
ARHGEF7-AS2, PTPRB, SNHG15, TSKU-AS1, CT66, FAM89B, PRDX2, CA9, ENSG00000279227, HSD17B1-AS1, VWA7, MYBPC1, ABCB9, SOX2, HOXA11-AS, NTRK3, ROCK2, ENSG00000225475, ENSG00000280571, NEAT1, SLC27A5, GMNN, TUSC2, CBR4, BAG5,
LINC02614, ENSG00000272734, LOC124902108, RBL1, TMEM201, CYB561, ZNF35, ENSG00000267097, ACSS3, ENSG00000272931, STXBP2, ARHGEF2-AS1, MRPL11, SIAE, DYNC2LI1, COX6CP14, TDRD1, ENSG00000236414, CLCNKB, ZNF142, LOC284788, AC113331.1, ENSG00000283390, LPGAT1-AS1, HCG9,
ALDH7A1, ENSG00000279840, SNU13, FBXO7, ZBTB33, ENSG00000232445, MIR4708, LINC01144, PIGA, ENSG00000256594, SLC35E4, ENSG00000278050, OSBPL8, GNG4, BCL2L2-PABPN1, STIMATE-MUSTN1, HERC1, AC087521.3, ZNF230-DT, GALNT7-DT, ENSG00000228265, ENSG00000228098, ENSG00000267653, CACNB1, CCNB1,
TKFC, SEMA4C, PPP1R16A, ENSG00000229766, PARVG, GCA, ENSG00000269069, PDE1A, FOXP2, CDK6, CCNDBP1, ENDOD1, OGFR-AS1, ENSG00000264914, PGM2L1, ENSG00000277782, NDUFB8, CAMKV, ENSG00000223745, LOC105372321, SCAANT1, WAPL, MNS1, FTX, FAM50A,
LINC01128, HEATR4, SNX29, DLGAP5, FZD5, AC008738.1, TRAPPC14, NSA2, SNRPN, ENSG00000234678, NDUFB10, CHTF18, KCTD18, ENSG00000279166, ENSG00000233891, ENSG00000214772, RESF1, EXOC3, PLEKHB2, TRIAP1, ENSG00000272663, AQP4-AS1, ENSG00000269054, AC108488.2, ENSG00000228432,
ZNF408, EML4, CHKB-DT, ENSG00000256028, ZBTB18, SLC22A8, MIR3174, SPAST, RRM2, ENSG00000260914, HSPBP1, HPF1, EEIG2, TRBV14, PIP4K2A, AKR1C3, LINC02052, INTS9, AC136475.3, ZMIZ1-AS1, ATPAF2, H2BC3, H4C8, KLRK1-AS1, CASP10,
ARAP2, MRLN, LMAN2, ENSG00000259054, CYP3A5, LINC02356, FKBP2, TMEM248, AL731537.2, ENSG00000234494, UPF3B, RAPGEF4, ENSG00000253549, SGF29, SDCBP2-AS1, AC026458.2, HEATR5A-DT, LOC105369147, MKKS, BEX4, SLC1A3, LRRC8C, LACC1, RETREG3, ENSG00000280778,
CACYBP, LINC00523, GAPDH, CDT1, AC134682.1, BRINP3, SUDS3, MZT2B, NMU, ENSG00000229140, SGSM1, CD247, BMPR2, DPH5-DT, IKBKB, LINC01194, SERTAD4, WRAP73, USP49, CHTOP, AL157937.1, OTOP2, ASXL2, VN1R2, CRYL1,
SSR4P1, UNC13D, KPNA1, RN7SL824P, SPINT2, AC019254.1, IGDCC3, UBP1, E2F1, RAB29, PTBP3, RNU6-1022P, ZNF503-AS2, ZSCAN9, ENSG00000278986, FZD1, H2AC6, DLK2, GNG12, PURG, CASTOR3P, AL354919.1, AC008443.4, ENSG00000253821, AGTR1,
FAM149DP, CCDC138, AL731566.3, VMA22, NTHL1, CSGALNACT2, ENSG00000252238, GASK1B, CT62, ENSG00000253801, ENSG00000283580, SCRIB, FAM110A, Z93930.2, SSR1, SH3GL3, JPT1, CEACAM19, PTPRD-DT, ERCC6L2-AS1, SLC25A38, SET, LOC100505985, TMEM163, SFN,
ENSG00000176933, RNF2, FGFR4, CC2D2A, CHD4, AL031429.2, AC022916.1, SYMPK, OTUD7B, TMEM37, MRPS17P3, EMC3, RANBP2, AC025262.1, PTPRR, ANKRD39, DNAJC2, ENSG00000227028, ENSG00000223725, EVI5, TMEM268, LOC124903074, FHL2, DPH6-DT, RTKN2,
HSPB9, STK4, DONSON, PHACTR1, LMTK2, GTF3C3, AL049597.2, TOP3B, ENSG00000228933, RPL17P41, SHISA6, ZNF717, AL023806.1, AC006116.6, FRG1-DT, RNH1, ENSG00000201533, RTN4IP1, GCC1, TMEM11-DT, SLITRK6, ZNF551, ENSG00000277524, ENSG00000275674, GOLGA8A,
PACSIN2, IL11RA, NUTF2, MROH8, ENSG00000120341, MIR490, BUD23, ENSG00000283263, AC013549.3, AC093627.7, HS2ST1, TAPBP, MIR3939, ENSG00000272273, STIMATE, ENSG00000235196, FOXL2NB, ATG16L2, ERMP1, LOC105377134, MANBAL, ENSG00000116652, HES6, VMP1, PHF8,
MIR548AW, DDB1, LOC102724594, CCNYL1, ENSG00000282413, NUP107, ZNF232-AS1, CC2D1A, BUB3, RN7SL228P, INCENP, C5orf15, ENSG00000281938, LRRC37A3, ENSG00000223612, AC009133.4, MYBL2, CP, ENSG00000276210, PTGES3L-AARSD1, LINC02055, ANO1, ENSG00000236790, FCHSD2, AC020765.2,
SHISA8, ESS2, KCNJ5, AC093152.1, ENSG00000167774, ESRP1, PTPN18, SERINC3, MRPS9, DRG2, RNU7-81P, ENSG00000273677, CLDND1-AS1, ABHD3, SEMA3A, XAB2, ZNF253, GALNT1, ANXA3, MTMR9, ZNF582-DT, ENSG00000267623, AC087239.1, ENSG00000204791, SNORD101,
GIGYF2, PLAGL1, MAFG, AC104984.2, TSSK3, ZNF189, CLIC1, ZNF76, ENSG00000262097, SOX9, ENSG00000254456, DDX51, AP001453.2, CTSF, PTGDS, AL691403.2, ZIM2-AS1, WDR46, RPL13, DYNC1I2, RIPOR2, DCAF5, GUSBP11, H3P1, PTGES2,
TCF3, EXOC6B, GRIP2, ENSG00000272967, IGF1R, DMRTC2, LACTB, PSPC1, SPAG9, PDE3B, ZNF766, ENSG00000282836, ENSG00000280046, CCER1, CLXN, ATP1A1-AS1, BCRP8, CEP164, KRTAP3-3, ENSG00000270790, AC015802.5, ATPSCKMT, AC010997.3, TBCK, ENSG00000279584,
ENSG00000257303, COL19A1, MAPK14, ENSG00000279691, ENSG00000260213, ZNF780A, TMED7, MTF2, UBAC1, ENSG00000257531, HIF3A, METTL6, DCTN6-DT, MANSC1, RCN1, PSMA6, VPS13C, PSKH1, LOC400622, SELENOW, OBSL1, UBAC2-AS1, LINC00339, LOC124904535, ATP6V1A,
SLC27A4, DGKH, CACFD1, EPHA4, ENSG00000259475, ENSG00000226465, HMOX2, ENSG00000228044, CEBPA, ENSG00000280266, HES1, SLC39A10, LINC01347, DDX50, RCOR3, PGRMC2, EXD1, SIDT1, EPM2A-DT, LOC105374041, IKZF4, TIFA, MOK, CRIP2, MOSPD3,
MYL5, MYCBP2-AS1, NDUFB2, RETREG2, TEX9, TMEM94, NSMCE3, MIR607, ZNF292, SLC7A5P1, EWSR1, GBA2, LPGAT1, SPDL1, AP005242.3, ANKRD13D, MAP7-AS1, HOXB9, SH3BGRL2, ERO1A, ANKRD26P4, LAMP1, MRPL35, KCP, AL133230.1,
ZNF138, UNKL, LRRC42, CAPN15, APEH, SLC39A1, LINC02889, RICTOR, GFI1, POM121C, CEBPG, KAT2A, TSLIG3B, DEFB121, RPL23, SYCP2L, KRTAP5-5, RPL13AP20, CDC25B, ALKBH5, LMBR1L, AC121761.2, TXN2, ZFPM1, PDXDC2P,
AC095057.2, ENSG00000276496, SLC35D3, MAP3K1, TNS2, LSM5, LYPD6, LINC02684, RTKN, AC058791.1, ELF1, CFDP1, NDUFB5P1, MIR5787, LOC122526780, ZSCAN5A-AS1, MADCAM1, BANK1, TMC8, ENO1-AS1, R3HCC1L, TRAM2-AS1, CPTP, BMS1P4-AGAP5, EEF1A1P28,
ENSG00000249406, DNMBP, CIMIP5, STK31, ENSG00000235035, PEX3, MRAS, ENSG00000186448, CHRNA7, NYAP1, ABHD17B, PSMD14, GNPTAB, C1orf167-AS1, CNOT4, ENSG00000228322, MAGI2, FEM1A, SRD5A3, CDCA7, ENSG00000273596, SH3BGRL3, ARPP19, AP001178.1, SEMA6C,
DPY30, EMBP1, KCNAB1, ZHX1-C8orf76, ENSG00000254198, LINC00174, KAT8, ENSG00000273257, RCBTB1, INPP5A, EPHX4, ATP6V1H, AJ003147.2, ZNF169, ATF7-NPFF, SALL4P4, AC012531.1, AC010980.1, ENSG00000249601, ITGAV, ANKRD13A, CEP120, MYLK3, STAM, USH1C,
INKA1, ARMC10, ENSG00000280140, SDHC, AC022784.2, ANKRD42, GLDN, ENSG00000262560, RN7SKP115, LINC01029, RNY1, ANO10, RPA3, HIF1AN, ZSWIM8, LOC124900563, RIC8B, LRRC75B, ENSG00000255280, ENSG00000267370, PRKCZ-DT, LINC02783, INTS1, PMS1, ENSG00000258186,
BRF1, WDFY2, TRIM11, MINK1, CD19, AP001107.2, IL6ST, FMNL2, CTXND2, OAZ2, MEX3A, AL512598.1, BORCS5, SLC26A7, RABL6, PTP4A2, APTR, RNVU1-27, PACSIN3, TMPPE, AC022182.1, SUV39H2, TAGLN3, EBF4, ATP2C2-AS1,
GAK, ENSG00000269118, ENSG00000171570, AR, ENSG00000177173, ELOVL2, LINC01606, LINC-PINT, RIPK4, SMCO1, FAM234A, ENSG00000267472, UPK3A, ENSG00000198948, TNFRSF10A, RPL14, DIRC3, TCAIM, ZNF713, ACAN, SLC12A4, NUP210, DNASE1, APC, RNF130,
TMEM132B, ENSG00000278410, EIPR1, POFUT1, ZBTB11-AS1, FAM131B-AS2, ARFGEF1, CCDC157, MIR7974, ENSG00000233108, STARD5, ENSG00000249838, FNIP1, LINC01600, SORD, PIK3R5-DT, ENSG00000279426, PDLIM2, ENSG00000260498, PRICKLE1, RNU6-1328P, MIR301B, ARL14EP, DISP1, ZNF721,
PPP4R3B-DT, GAS2L3, ENSG00000280028, BPNT2, AIMP2, ENSG00000244619, HSP90AA1, AP1S1, WDR4, MIR219A1, PPIA, CCND1, FBXL7, CDC42, PLSCR4, TMEM260, RBM45, TCTA, NUSAP1, ENSG00000255311, GARIN5A, ENSG00000260165, ZMYND11, SNRNP40, ENSG00000259059,
ENSG00000245552, ENSG00000237054, UQCRQ, ASCC2, SUMO3, MKLN1-AS, AC134772.1, ARHGAP11B-DT, ABCC11, RBM10, PLCB4, SIRT3, DCAF7, TEX261, SNORD71, ARID4B, TMBIM1, AGAP1-IT1, SMARCA2, EPS8, TFDP2, CLNS1A, LINC00316, RXRG, FSTL4,
ZNF101, RNU1-5P, RPS4X, AC027279.2, STMN1, ARF4, ENSG00000251458, SLC39A7, CSTF2, MIR3189, MCTP2, ZNF358, SELPLG, NPM3, ULK2, BBS9, EPHA5-AS1, EIF4A3, TMEM59, CHRM5, RSPH1-DT, AK8, NACC2, SNORD116-8, PPT1,
TTC6, NEURL3, NFYC, H2BC7, ANKS3, INSM1, KIF2A, AL355870.1, GDF5, SCNN1D, MIR615, OPN3, GUCY1A2, AC015802.3, CPLX1, DUX4L33, FKBPL, WDR91, CIAO3, ENSG00000268564, VEGFB, GLI1, AL078645.1, ELMOD3, ENSG00000279259,
RPL17P6, PDZD7, KLKB1, ENSG00000236136, IRF3, SDR39U1, E2F3, CFAP99, ENSG00000224367, LINC02709, AKAP17A, PARP3, TMEM270, DDIT4, TYW3, TTLL12, XRCC6P2, G2E3, CXCL11, IBA57, RPL21P43, ZBTB24, ENSG00000234061, ZNF267, RAB26,
PGBD2, ENSG00000261147, RN7SL482P, AC107241.1, ACOT9, SALL2, MPC2, FRG1CP, LINC01767, OGN, ENSG00000283253, DR1, AC004771.3, SPICE1, AHNAK, LMTK1, AQP4, SFXN2, ADPRH, SRRM5, RGS6, CXXC5-AS1, SRSF7, TSTD1, Z95114.4,
TUBGCP3, CPEB2-DT, CDK19, SLC30A10, SYCP2, CENPT, RHOG, ANKMY2, ANKRD36B, SNHG26, DUSP28, TXNDC11, MRPL58, ME3, SKI, RHOA, PGM5P3-AS1, GASK1B-AS1, ENSG00000258384, NMNAT1, DDX56, TRIM14, ENSG00000259228, RPL7AP35, MIR4453HG,
MIR5685, CA10, GDI2, SMURF1, C16orf46, TAF4, EEF1B2, ENSG00000250705, POLR2J2, RNF149, ENSG00000133961, ASB7, UGT2B11, LOC105369911, ENSG00000236763, ENSG00000223565, AC104187.1, TMEM45B, PRRX2-AS1, UGT2B7, ENSG00000270997, ENSG00000198106, FGD6, NKAPP1, ENSG00000239828,
CALHM6, ING2-DT, NSUN3, BRAT1, DLX1, HOXD8, COMMD3, EN2-DT, SCYL2, PKNOX1, CTAGE13P, CLIP2, ENSG00000274798, ASNSD1, MZT2A, GFY, ZNF710, DUSP6, CCDC28A, EPC2, PIMREG, SNAPC2, SLC35D4, GPAA1, AP5M1,
CCDC107, PRDM2, C8orf88, CCDC83, RN7SL2, ERI2, SLC24A3, NAA50P2, MAPK1, LDLRAD4-AS1, FAM53A, KLHDC9, GALNT14, HSPA5, ZNF671, GON7, ENSG00000260774, LYRM4, LINC02517, LAMTOR5, LINC00870, SNAI2, ZNF675, DNAJC10, COLGALT1,
CEP43, SH2D3A, TPRG1L, PYM1, SFI1, ACVR2B-AS1, NLE1, USP1, RNF146, BCL2L11, RNF150, ENSG00000249599, LHX9, OTX1, ENSG00000215838, MAG, TPK1, AC022148.1, ENSG00000214869, SPTBN2, FBXL18, VCP, C17orf75, HAUS7, ENSG00000164053,
KCNN3, ENSG00000268750, LINC01091, ENSG00000263453, ZNF333, AC011815.1, POLR3C, ZNF565, ZNF33A, SLC7A8, AC090503.2, AK2, DTWD1, TGM2, FBXW4, HOXC-AS1, ENSG00000224321, NR1D1, MFN2, SNORD60, WDCP, DAPK2, PEDS1-UBE2V1, EIF3H, RNU4-71P,
CDIP1, ENSG00000279164, SLC60A1, PHF23, HIP1, ENSG00000255790, LINC02583, LOC105370947, ENSG00000267764, ASPNAT, SLC25A18, ARL4C, ATP1B1, ANKRD17, PRDX5, ENSG00000255568, NACA4P, KSR2, PHLDA1, MICB, ENSG00000186301, AC015726.2, NFKBID, AL645939.4, ENSG00000250914,
EFCAB7, PNKD, MMP15, AL354861.2, SNRPD2, SLC25A29, STK38, SF3B4, SUZ12, ARL8B, LRGUK, ERMARD, WRNIP1, AKAP1, MBP, DLG2, RBM27, ENSG00000279650, ARHGAP8, GTF2E2, AC092720.1, CBLN1, PCDHB2, WNT11, ENSG00000261635,
CNTNAP1, CACNA1D, SLC6A7, UTP4, ENSG00000228293, CDKN3, ENSG00000279601, CEP97, FUNDC2, NAXE, TMOD1, SPATA41, RBM15, ENSG00000260537, UBC, NAPRT, NONO, STUB1, ENSG00000268230, Z95114.1, LUC7L2, PRKRIP1, ACOT11, UBL7-DT, DUSP11,
MPV17, UBE2N, ENSG00000225407, ENSG00000224566, CDC14A, MOB3C, NUP93, ENSG00000228504, PPP4R2, SPIRE2, MYEOV, HDAC4, ENSG00000261002, CNPPD1, TRABD2B, AC092112.1, SNORD55, AC137590.2, TRMT11, KLLN, NCAPG, FGF22, KCTD3, TGFBR2, MIR1915,
PNPLA7, PEX2, NAB2, RPS2, BST2, SEC24A, YBX3, CCDC43, SYNPO2L, TSKU, CDC42SE1, ENSG00000243402, YWHAB, RNGTT, ENSG00000272677, ATP5PD, NAALADL2, AC010205.1, CHMP1A, HELQ, FAM9B, ARHGAP45, SYF2, CREB5, TBCEL,
MASTL, ENSG00000227775, DGKA, AC106791.2, LINC01703, LRRC7, RGCC, LNPK, IKZF2, RPS25, AL513211.1, U2SURP-AS1, ENSG00000230157, PATL2, MIS12, GOLM1, PPM1K-DT, SLC35A3, FOXO3, C12orf42-AS1, CEP20, SRSF11, ENSG00000236527, CSN1S1, ENSG00000228175,
NFE2L3, ZNF596, TPMT, CNTROB, ENSG00000242267, ZNF45, AL356289.1, ALX4, ENSG00000249898, ZNF484, ENSG00000196741, ACOX1, FARS2-AS2, MASP2, CAPZA2, CDK12, SH2B3, MRNIP, LONP2, ENSG00000259288, AP003555.2, WDR17, MIR223HG, STAT3, CLDN23,
SSU72-AS1, LATS2, ZNF691-DT, SLC5A6, ENSG00000222895, CDNF, AC012360.2, PKP4, ESRRG, LNC-LBCS, NINJ2-AS1, CLPX, AC245427.1, FRRS1L, LOC124904769, ENSG00000265028, PAX8, AC078802.1, FAM222A, FLVCR1-DT, TWF2-DT, GLIS2, VASP, ITSN1, LYPLA1,
FABP6, RPL18A, ENSG00000259023, RAB20, PHF21A, ATP12A, HIC1, CYFIP1, CHRDL2, LURAP1L, SRFBP1, NCOR2, PLOD1, PPP1R26, AC116366.1, LINC00635, WSB1, TRBV7-9, RNA5SP482, SLC6A20, MIR181A2HG, ENSG00000249085, ENSG00000279504, ENSG00000256407, ENSG00000248092,
FOXK2, DMRT3, TTI2, SIRAL2, TMEM117, DCTN5, DPYSL4, ENSG00000244493, KCND3, FARS2-AS1, HDIP1, MIR4259, LRWD1, LMCD1, GEMIN6, ENSG00000268858, DCAF16, KCNIP2, P2RX4, AF127936.1, ENSG00000227398, ENSG00000267261, TFF1, ZNF235, GNPTG,
TRDMT1, PHLDA3, CRADD, MT-TH, ENSG00000274316, ENSG00000262352, KCNK6, NKX6-3, ATP6V1B2, TFIP11-DT, DDX3P2, MRPL21, AC026471.5, ANXA10, ENSG00000218180, RAB31, ZBTB38, RGS2, REPS1, ATP5MJ, ROBO1, TERF1, SMO, ZBED8, TOMM20,
ABCC8, RSPO4, RGS11, CCDC127, AF233439.2, IQCN, SSX1, NEDD8, HAUS1, DGUOK, H2AC10P, AC103740.2, ANKRD33B, DXO, CBX5, NDUFC2, AL683813.1, IPO7, MIR99AHG, PYGL, PPA2, CETN3, ADAP2, FAM162B, GLI4,
TGFB1, TMEM9B, PGLS-DT, PCDHGC3, TMEM231, NAA80, RNF181, AC093496.1, CDK16, ADGRG1, ZSCAN18, SPOCK3, ENSG00000125514, LOC107984643, RO60, MRPL22, ANO4, CASP6, VMA12, ENSG00000263212, PPP2CA, NUP214, SORT1, MIR3131, ENSG00000255054,
ENSG00000255104, ENSG00000248668, RELN, MED11, NPAT, PLIN3, ZNF334, CAMK2G, ENSG00000283663, DUSP14, FBXO17, CCDC144NL, RHBDF2, GTSE1-DT, COL9A2, HCG27, LRBA-AS1, RAG1, ENSG00000260285, ENSG00000258657, ENSG00000260282, PHYH, ENSG00000229988, AL157400.5, TIMM8B,
ZNF687-AS1, FAM170B-AS1, C1orf141, CARHSP1, DPYSL2, MTA1-DT, EXOSC1, STXBP5-AS1, MAPK3, ICA1, ENSG00000280403, USP8, TIGD2, VTRNA1-1, UMPS, MOCS3, ENSG00000141979, ZUP1, LOC100128093, MANEA-DT, PDGFB, WNT7A, PRODHLP, ITCH, ENSG00000237947,
OGFOD2, LOC107986448, BAG1, NRAS, FGD5P1, TBL1Y, ENSG00000152926, PDE4D, ENSG00000275634, MAT2A, LINC01205, SLC35F5, HBEGF, LINC00629, ACSL1, ENSG00000251079, AC090970.2, C12orf42, EPHA8, RAB1A, ACTR3B, ANKHD1-DT, AC007663.3, RBKS, ENSG00000248577,
ENSG00000227589, FLJ30679, OSBPL6, LRRC49, CASP9, HERPUD2-AS1, FURIN, ENSG00000244573, PLIN2, PDGFA, SLC25A19, NRP1, IL22RA2, AEBP2, MESP1, MIR760, AC104472.1, LINC01535, AIP, IDUA, CCDC25, LRRC37A11P, NOMO2, ZNF670-ZNF695, AC006947.1,
HOXC5, LINC01270, TMEM154, TRAPPC3, ENSG00000215146, AC022167.2, LINC02321, DRG1, IL1R1, ENSG00000259477, ENSG00000246100, ETV3, PRR14L, RPS2P37, AC073842.1, KCNK5, ANP32A, TATDN3, TENT5A, AC135507.1, KPNB1, AL445490.1, RPL21P2, LLGL2, TMEM147-AS1,
EXOSC10, ARHGEF12, RN7SL449P, KIF18B, B3GNT8, SPTBN5, C10orf95-AS1, NSUN2, ZCCHC2, CLDN10, ENSG00000229559, NUP210L, ARL6, MRPS26, CEP128, SNX3, ZNF502, CARM1, BANP, ZNF335, MOAP1, USP32, C6orf141, CNIH3, AC124069.1,
LCN8, STARD3NL, PLS1, ROMO1, SLC44A3, COX10, HEATR1, BCYRN1, AC006504.7, KDELR3, ENSG00000273297, FCSK, ENSG00000213888, MRPL43, MAMSTR, ENSG00000204121, LOC392145, ENTPD3, TESK1, TOX, ENSG00000184423, ENSG00000253395, C1QTNF12, ABCA2, AL161782.1,
ELOC, ENSG00000215464, TNFRSF8, NCOA3, TMEM138, MIR4659B, WDR5, DCBLD2, PDZD11, OXA1L-DT, AL122010.1, YIPF5, AC008268.1, TOP2A, ENSG00000251108, NDC80, ST20, GFOD2, ENSG00000226570, CCDC167, CCNE2, PSCA, AGTPBP1, ENSG00000226038, MIR4422HG,
C1R, ZKSCAN8, EPB42, H1-5, CORO1C, ENSG00000224856, AC131934.1, CD24, TRIM44, SLC12A7, FRYL, AC135050.5, CBLL1, CNTNAP5-DT, NRDE2, H2AC16, NOP9, ARHGEF26, BRMS1, ENSG00000230022, MKX, LINC01322, ACVR2B, POGZ, SETD9,
ENSG00000154874, DCAKD, ZNF83, LRRC1, TWF1, ENSG00000179362, BCAS1, IPPK, SH3PXD2A-AS1, MCM5, TMX3, XRN1, RN7SKP192, TRAK2, YARS2, BTF3, COQ10A, ENSG00000233860, LOC124903101, ENSG00000226783, TAF9B, CLK2, HIGD2B, SEMA3C, KIAA0232,
CCDC110, PTPRZ1, ALG1, SNED1, AEN, MIR3195, BRD9, CCDC34, AC144836.1, ESF1, ZFP82, CDC37L1-DT, ENSG00000162840, ENSG00000279086, ELP1, RN7SL144P, ENSG00000279781, SNORA60, OXSR1, CYB5R1, POLD4, B4GALT1-AS1, MCEE, ENSG00000279491, NUP188,
AL136115.1, RPE, AC009097.4, ENSG00000271536, ZNF688, VPS13A, AC000403.1, PPEF1, ALDH18A1, UPP2-IT1, B4GALT6, CENPC, ENSG00000169093, UTP6, PLD5, H2BC10, NBEA, KASH5, ASAH2B, SYF2P2, PARVA, AK6, MED6, COG8, TWSG1,
ENSG00000228801, SMPD4BP, LNCATV, NOM1, PKD1P3, FBXL14, PXN, AC016027.1, ENSG00000280717, AMMECR1L, PICALM, TMCC2, RPL24P8, HSPH1, SLC16A5, ENSG00000271177, ZFAT, THUMPD3, ENSG00000259115, E2F7, CHMP1B, CYP1B1, CHMP4C, ENSG00000235415, ID2,
KF456478.1, PRRC2C, INO80E, CAPN10-DT, TMEM267, ENSG00000256377, IQSEC3, SYNPO2L-AS1, ZNF813, VPS26A, FJX1, STRIP2, MCCC2, ENSG00000188086, SCRN1, PCSK1, C1RL, GMEB1, FAM216A, ENSG00000142539, ENSG00000272104, ENSG00000268133, AC079305.1, ZNF512, ZNF512B,
LTN1, ENSG00000272384, CTNNBL1, AP000282.1, WDR45, REV1, NECTIN4, MMP3, ENSG00000261884, ENSG00000280326, AC092159.3, PLEKHM1P1, BMI1, SNHG7, ENSG00000233825, TMEM164, ENSG00000270689, ZNF226, HK2-DT, LAPTM4A, ENTPD6, GPR149, DOCK7-DT, NXNL2, C1QL3,
MPZL2, ENSG00000277469, SIDT2, FES, ARID1A, OGFR, ENSG00000227953, ABCF3, COX10-DT, ENSG00000225039, FAAP100, BIRC2, NOC4L, RBM26-AS1, ZNF140, LOC791091, BAG2, PRKAA1, RNU7-57P, ZNF571, JMJD1C, LINC01929, KCNH1, ZNF257, AL356488.2,
AL157831.2, PPIP5K2, ENSG00000255326, RDH16, AC022973.5, CDC20-DT, BEAN1, SCAMP1, MIR3678, ENSG00000274064, AMDHD1, LOC100130612, HOXB8, CCDC88C-DT, ZC3H8, HIP1R, SUPV3L1, AL355974.1, PDYN, TMEM184C, CAB39L, AC090260.1, RBPJ, TNFRSF10A-DT, IL21R,
ENSG00000259132, AP005131.6, JADE2, CDK3, PEX19, ENSG00000267422, AC131235.3, SLC71A1, FERMT2, PTK7, AP003392.4, CCDC149, SCRN2, LIPT2, CCNB3, CSTPP1, PIP4K2B, SAE1, ENSG00000140650, RCSD1, WDR89, KBTBD7, CARD14, ENSG00000243243, PTH2R,
RANBP10, AC005999.1, AC090607.5, FLNA, IFT20, KCNN2, ZNF304, PPP1R35-AS1, RFX7, ITPRID1, LOC124905258, ENSG00000220412, ENSG00000260806, AC005736.2, TNNI3, LINC01307, RCAN3, RPL29P34, AREG, DOHH, IDH1-AS1, IAH1, TIGD7, HNRNPA0, TIRAP,
GGNBP2, INO80, VPS37D, ENHO, SACK1G, ENSG00000283549, SNCB, AC103724.3, MIR4787, NSD2, ZNF670, AL591845.1, GSAP, IGFBP1, STK32C, TMEM175, PI4K2A, ST6GAL2, ENSG00000279069, ZFP30, ENSG00000257126, N4BP2L2, NISCH, SYNJ2BP, CAV2-DT,
ENSG00000228144, GTPBP2, OAT, RAB8A, AAGAB, AJ239318.1, TMX4, CENPU, RCE1, KLF3, ZNF681, TMEM38B, WARS2-AS1, ZNF460, ZNF75D, PPM1F, AC011352.1, ENSG00000226945, CHSY1, EDN2, BAHCC1, ENSG00000264300, IFT81, HMX3, SECISBP2,
TM4SF4, SGCE, ZNF420, PLAAT4, AC064836.3, TAPT1-AS1, CT45A1, TEX264, ABCF1, ZNF141, LOC101929657, ADAMTSL1, BCAT1, ENSG00000280347, KLHL9, SLC1A2-AS2, MIR4441, CCNQ, AC243773.2, ENSG00000269421, NDRG4, GSR, TTC3, SCG2, DGKQ,
CFAP73, ENSG00000197099, ZIC1, RNA5SP36, RNA5SP488, TMEM234, NR2C1, PDRG1, ENSG00000256566, ATN1, RHNO1, ENKD1, SLC25A35, FAUP4, APOL2, MAGEB1, ZNF354C, TIGD6, URAHP, SOHLH2, OBSCN-AS1, CFAP298, TCP11X3P, SLC36A4, CISTR,
AL158835.2, LINC01140, ARSD-AS1, UBL5, EHMT2, RNVU1-21, RNPC3-DT, VAX1, BMS1P1, DPP7, NOL4L, C3orf62, DAG1, TSGA10, AL512652.1, ENSG00000266149, SLC44A1, EBLN3P, ENSG00000256448, C10orf88B, KLF10, PDSS1, KIAA1328, CDK5RAP2, TBX18,
LOXL1-AS1, LHFPL5, ENSG00000145391, TRIM28, FBXO47, TCF19, TAF4B, SRR, RNU6-972P, LRRK1, LOC124900372, LINC02752, PORCN-DT, ATP8B1, STK10, TEP1, AF111167.1, PAH, TM4SF19-AS1, PANK1-AS1, PUS10, RAB10, ENSG00000196951, AFAP1L1, LOC101929698,
BARD1, IL11, SULF2, ENSG00000237797, DYDC1, NME1, LOC105372244, RC3H1-DT, KDM2A, RPL22, RSAD2, AL365436.2, AL135905.1, PAF1, NUB1, MIATNB, RALGAPB, AC114271.1, CYB5R5, MED13L, MDS2, GLIPR1L2, AL137127.1, C2, ENSG00000228624,
AL133299.1, SENP2, ELN, LOC400347, H4C11, SCARB1, TCTN3, NCBP2, AQP5-AS1, PRR29, UNG, ENSG00000233661, TMEM230, SLC33A1, ADCK5, JAK2, WDR3, EPDR1, ENSG00000186676, ZNF18, FKBP7, RHBG, FAM229B, SSR3, CCNG2,
PDE4DIP, ENSG00000279673, RPL26L1-AS1, PPP1R3D, AC012313.7, EBAG9, AC108482.1, SCUBE2, RNA5SP18, ENSG00000255723, OSBPL11, AC018511.2, DCLRE1C, PRRC2A, ZNF213, LRRC20, GOLGA7, AHCYL1, CYP2E1, TGILR, ENSG00000240416, LOC105372703, OSCP1, AC126175.2, MCL1,
LOC101927609, ARFIP2, RB1CC1, PLCE1, GJD4, OXSM, UBXN7, KCTD14, MAF1, ENSG00000230612, FAM3A, ENSG00000275630, DPY19L3, CRB2, MAPKAPK5-AS1, TTC39A-AS1, EDF1, ZNF175, UBAP1, SNORD48, DAZAP2, AC026191.1, SNRPGP16, WDR76, MAN2A2,
VRTN, RPL23AP77, CST3, LOC388282, HS3ST1, PPIL2, UBE2E1, PSD3, RNF41, PRKAR2B, RPRM, DORIP1, SPRTN, URGCP-MRPS24, NCOA2, EIF2B2, FLJ38576, ZDHHC6, SUSD5, ENSG00000251670, CTDSPL2, PLAUR, ALG2, ENSG00000253133, STMN3,
ASB1, ZNF684, GINS1, DSCR4, RNA5SP19, PINLYP, DPF1, SPTBN1, RSL1D1, DNAJC4, ENSG00000233868, RPS21-DT, ENSG00000279139, PDPR2P, SF1, CCDC61, AL034374.1, PGM5P2, ENSG00000279329, CRYBG1, ENSG00000188223, HYLS1, NTF4, CHRNA2, ANKRD13C,
LIAT1, LEKR1, VWA5A, ENSG00000232022, FOXJ1, PLEKHD1, PDCD2L, U2AF2, KRABD2, ENSG00000257433, RRN3, NFATC4, MIF4GD-DT, SLC2A4, FBXO28, ZFP41, LRATD1, TIMM29, ZKSCAN1, NPC1, NICOL1, AL031985.3, ENSG00000244259, PF4, ACAD11,
WNT2, ENSG00000176752, ARHGAP26, HMGB1, ENSG00000279296, ENSG00000233367, PYCR3, EZH1, TDRP, RPL7AP26, RN7SL72P, ERRFI1, ENSG00000271474, ZBTB20, NDFIP2, FAM120B, ERMN, EGFR, PPP2R3C, RPL13P2, ST13, ENSG00000279137, FEM1B, SERPINB8, AL137856.1,
ENSG00000244561, CSGALNACT1-AS1, ADM, AC129492.2, MORF4L2, AC120024.1, AHSA1, ENSG00000254553, NEFHP2, EID3, PDZD8, SLC4A2, DRAP1, MCM4, FO704657.1, PLA2G15, PRMT3, TAP2, PHF12, MITF, RPL21P67, AC008278.1, TRIM36, RNU6-558P, TRPC1,
PARD6B, SRCIN1, AP5Z1, SLC35H1, POMK, DYRK1B, FERMT3, SLC68A1, WDR75, YIPF2, PTCH1, SLC38A7, DET1, LMF2, ARL2BP, FZD10, MECP2, FRG1HP, COX18, ABCA9-AS1, PPP3CA, UGT2B28, SMG6, WARS2, SH3YL1,
PRDM16-DT, ARSD, RPL7L1P12, TRIP4, PLCG1, LRFN5, TP53, KEL, ENSG00000176700, PCGF3, CASZ1, EPS15-AS1, ENSG00000266373, CRIP1, HSD11B1, CADM4, AL121906.1, ATP6V0CP3, ENSG00000279040, CD2AP, REXO4, NDUFV1-DT, PGC, PELI3, MIR1302-3,
GRPEL1, AD000671.3, RPL32P27, TNPO1, STAT5A, TMPRSS3, MRPL33, GLDC, CAMKMT, ENSG00000254854, LINC02324, CMYA5, MANBA, CLP1, LRRC8B, SNAP25-AS1, ENSG00000257252, PHACTR4, HYOU1, MRPS16, PDXP-DT, RN7SKP298, DERL1, TLE4, RPL36A-HNRNPH2,
FYTTD1, SCAF4, RAB7A, ENSG00000175170, FAM21EP, MYT1, LTBP3, RRAGC, TMEM185B, RPS21, VRK3, TPST2, PGP, ENSG00000278865, NELFCD, YPEL3-DT, KLF2P2, ENSG00000258101, NEK5, AC012358.3, DHRS7B, SNORD26, HTT-AS, SLC3A2, PPP2R1B,
SYT10, LINC01497, ENSG00000279977, FBXO25, CCDC47, MAP4K3-DT, DCTN1, BARX2, H4C12, ENSG00000246095, C1QTNF6, GPR6, SNHG19, SLC25A27, GPR176, B3GAT3, RAB32, MIR191, ENSG00000254601, ENSG00000240429, FAM50B, AP3S2, ENSG00000231648, LYSET, AC098934.4,
STAM2, LOC101927259, AC004241.4, ERVFRD-1, TOMM70, MAOA, LRRC38, RN7SL3, ASH1L, SPMIP4, ACTB, ENSG00000223935, ENSG00000267144, AC004875.1, B3GALT9, Z99572.1, WHSC1L2P, SLC4A10, MAN2B2, TRGV2, PPARGC1B, LGALS3BP, CCDC88A, ZNF71, FEZF1,
SLC25A37, HCG15, ENSG00000252296, RNU6-645P, ZBTB44-DT, ZNHIT1, MATN3, ZNF776, ATG3, PAXIP1-DT, IGF2BP1, KCNJ6, ATR, JTB, ENSG00000248050, ITGB5, PARP2, TTC5, TMEM151A, PTGER3, TMEM109-DT, COPS5, ELK4, SMTN, PPP4R4,
RPLP2, AC104653.2, ESAM, HLA-B, CTPS1, ITPKB, AP002893.1, MAP4K1, OLA1, CDH11, APEX2, DNAJC7, AC087392.5, MAPK8, RPL12, ATXN7L3B, ENSG00000225067, RASSF8-AS1, FKTN-AS1, TRPM4, DDAH1, RN7SL736P, HMOX1, LOH12CR2, RPL7L1,
LOC107984851, SETD6, LRRC37A5P, EPSTI1, DIABLO, MIR6715A, CARNMT1, MIR5708, FSIP1, RGSL1, PARP10, MAST2, FRMD6, ADAMTSL2, TBC1D2, SLC38A11, RN7SL346P, ATP10D, JMJD4, PCDHB4, AL162595.2, AC051619.8, SESN3, EIF3J, MLLT10,
AL662791.1, LRRC37B, ENSG00000226859, RPUSD3, LINC02323, CDH3-AS1, GINS2, THEM4, ZNF282, ZBTB39, RRS1-DT, ENSG00000261045, ENSG00000280040, AOX1, ZBTB25, TOR1AIP2, LHB, SLC14A2, KLRC1, ENSG00000282995, RNU6-999P, POMZP3, FMO5, AC044849.1, ENSG00000203497,
TNFSF10, CNKSR3, PIERCE2, TRAF3IP2-AS1, BAZ1A, ACADSB, BOC, HSPB2, CD320, ENSG00000185168, WT1-AS, AC016907.2, MKRN2, MIR4710, SAP25, NUP43, TOR3A, PRPSAP2, NDUFA7, KDM7A, MICAL2, LINC00877, RNF11, ENSG00000272502, CTHRC1,
ENSG00000235586, ENSG00000280056, TMEM45A, SYT3, CADM1, ENSG00000178882, GJD2, COBL, CHAF1B, ZSCAN30, LAMTOR2, SNAP47, RFXANK, AF001548.1, RPSAP54, AC012213.2, KMT2A, SENP7, TVP23C-CDRT4, USE1, RPL10P12, S100A13, ENSG00000246334, KBTBD6-DT, MDH1B
